DPP4
Homo sapiens, Harmonizome dataset Pathway Commons Protein-Protein Interactions

dipeptidyl-peptidase 4. The protein encoded by this gene is identical to adenosine deaminase complexing protein-2, and to the T-cell activation antigen CD26. It is an intrinsic membrane glycoprotein and a serine exopeptidase that cleaves X-proline dipeptides from the N-terminus of polypeptides. [provided by RefSeq, Jul 2008] (NCBI Entrez Gene Database, 1803)

Link: http://www.ncbi.nlm.nih.gov/gene/1803
Set type: interacting protein
Association: protein-protein associations from low-throughput or high-throughput protein-protein interaction data
Measurement: association by data aggregation

Genes (30):
- ADA (adenosine deaminase)
- ADCYAP1 (adenylate cyclase activating polypeptide 1)
- BCL10 (BCL10 immune signaling adaptor)
- CARD11 (caspase recruitment domain family member 11)
- CCL11 (C-C motif chemokine ligand 11)
- CCL22 (C-C motif chemokine ligand 22)
- CCL3L1 (C-C motif chemokine ligand 3 like 1)
- CCL5 (C-C motif chemokine ligand 5)
- CD4 (CD4 molecule)
- CPAMD8 (C3 and PZP like alpha-2-macroglobulin domain containing 8)
- CXCL10 (C-X-C motif chemokine ligand 10)
- CXCL11 (C-X-C motif chemokine ligand 11)
- CXCL12 (C-X-C motif chemokine ligand 12)
- CXCL2 (C-X-C motif chemokine ligand 2)
- CXCL9 (C-X-C motif chemokine ligand 9)
- CXCR4 (C-X-C motif chemokine receptor 4)
- DKK1 (dickkopf Wnt signaling pathway inhibitor 1)
- FAP (fibroblast activation protein alpha)
- GCG (glucagon)
- GHRH (growth hormone releasing hormone)
- GIP (gastric inhibitory polypeptide)
- GRP (gastrin releasing peptide)
- IKBKB (inhibitor of nuclear factor kappa B kinase subunit beta)
- NPPB (natriuretic peptide B)
- NPY (neuropeptide Y)
- PTPRC (protein tyrosine phosphatase receptor type C)
- PYY (peptide YY)
- TAC1 (tachykinin precursor 1)
- TUBGCP2 (tubulin gamma complex component 2)
- VIP (vasoactive intestinal peptide)
